Organism: Canis lupus familiaris
Source: Gene Ontology annotations
Aspect: molecular function
Evidence codes: IBA biological aspect of ancestor; IEA electronic annotation

Genes annotated directly (5):
- ST3GAL2: enables, IEA
- ST3GAL4: enables, IEA; IBA
- C24H20orf173 (chromosome 24 C20orf173 homolog): enables, IBA; IEA
- LOC102156298 (CMP-N-acetylneuraminate-beta-galactosamide-alpha-2,3-sialyltransferase 2-like): enables, IEA; IBA
- ST3GAL1: enables, IEA; IBA

GO term: beta-galactoside (CMP) alpha-2,3-sialyltransferase activity
Catalysis of the reaction: CMP-N-acetylneuraminate + beta-D-galactosyl-(1->3)-N-acetyl-alpha-D-galactosaminyl-R = CMP + alpha-N-acetylneuraminyl-(2->3)-beta-D-galactosyl-(1->3)-N-acetyl-alpha-D-galactosaminyl-R.
Identifier: GO:0003836
Parent terms: is a sialyltransferase activity
